Organism: Caenorhabditis elegans
Source: WormEnrichr library GO Biological Process AutoRIF
Set type: genes linked to the term through PubMed papers that mention both

Genes (64):
ace-1, ace-2, acr-12, acr-16, acr-18, acr-2, acr-3, C27B7.7, cav-1, cav-2, cha-1, ctl-3, daf-2, drn-1, egl-19, emb-27, epac-1, exc-7, exp-1, F35A5.8, F46C5.9, gar-3, gtl-1, gtl-2, inx-10,
inx-8, itsn-1, lev-9, lig-4, madd-4, mec-15, molo-1, nca-2, nrx-1, rab-3, rab-5, rabx-5, sax-7, sfa-1, skn-1, slo-1, snb-1, snt-1, spp-10, unc-10, unc-104, unc-122, unc-2, unc-25, unc-26,
unc-29, unc-3, unc-31, unc-38, unc-41, unc-49, unc-5, unc-50, unc-57, unc-63, unc-64, unc-75, unc-77, ykt-6

Set: synaptic transmission, cholinergic (GO:0007271)
